Organism: Rattus norvegicus
Source: Gene Ontology annotations
Aspect: molecular function
Evidence codes: IBA biological aspect of ancestor; IDA direct assay; IEA electronic annotation; IMP mutant phenotype; ISO sequence orthology; ISS sequence or structural similarity

Genes annotated directly (10):
- Srd5a1 (steroid 5 alpha-reductase 1): enables, IDA PMID:11377984
- Cryz (crystallin zeta): enables, ISS; IBA; ISO
- Lbr (lamin B receptor): enables, ISS; ISO
- Kcnab1 (potassium voltage-gated channel subfamily A regulatory beta subunit 1): enables, ISS; ISO
- Duox1 (dual oxidase 1): enables, ISS; ISO
- Nos1 (nitric oxide synthase 1): enables, IDA PMID:14966111
- Akr1b10 (aldo-keto reductase family 1 member B10): enables, IDA PMID:20709016
- Qdpr (quinoid dihydropteridine reductase): enables, IMP PMID:1639779; IBA
- Akr1b15 (aldo-keto reductase family 1 member B15): enables, IDA PMID:20709016
- Cbr4 (carbonyl reductase 4): enables, ISS; IEA; ISO

Genes annotated directly: enables, ISO (6):
Hmgcr, Decr1, Mtrr, Dus2, Dhfr, Akr1c2

Genes annotated directly: enables, IEA; ISO (4):
- Cbr3 (carbonyl reductase 3)
- Cybb (cytochrome b-245 beta chain)
- Grhpr (glyoxylate and hydroxypyruvate reductase)
- Ndor1

GO term: NADPH binding
Binding to the reduced form, NADPH, of nicotinamide-adenine dinucleotide phosphate, a coenzyme involved in many redox and biosynthetic reactions.
Identifier: GO:0070402
Synonyms: NADP (reduced) binding; reduced NADP binding; reduced nicotinamide adenine dinucleotide phosphate binding
Parent terms: is a anion binding; is a NADP binding
